Phenotype: normal cell fusion during mating
Species: Schizosaccharomyces pombe
Database: PomBase single-locus phenotype annotations
Description: A cellular process phenotype in which plasma membrane fusion involved in cytogamy is normal (i.e. indistinguishable from wild-type).
Identifier: FYPO:0008393
Parent terms: is a normal cellular process

Genes whose perturbation gives this phenotype (2):
- cdc42 (Rho family GTPase Cdc42): cdc42+ (wild_type, Knockdown, microscopy) PMID:41855172
- fus1 (formin Fus1): fus1(1-491)-FUS(12E)-fus1(792-1372) (other, Not assayed or wild type, microscopy) PMID:36202103; fus1(1-491)-FUS(LC)-fus1(792-1372) (other, Not assayed or wild type, microscopy) PMID:36202103
